Phenotype: Molluscoid pseudotumors
Species: Homo sapiens
Database: Human Phenotype Ontology gene annotations
Description: Bluish-grey, spongy nodules associated with scars over pressure points and easily traumatized areas like the elbows and knees.
Identifier: HP:0000993
Synonyms: Molluscoid pseudotumor
Parent terms: is a Localized skin lesion

Genes with this phenotype in their diseases (7):
- COL3A1 (collagen type III alpha 1 chain): autosomal dominant Ehlers-Danlos syndrome, vascular type (OMIM:130050)
- AEBP1 (AE binding protein 1): Ehlers-Danlos syndrome, classic-like, 2 (OMIM:618000, 1/1)
- COL5A2 (collagen type V alpha 2 chain): Classical Ehlers-Danlos syndrome (ORPHA:287, occasional); Ehlers-Danlos syndrome, classic type, 2 (OMIM:130010, 12/14)
- COL5A1 (collagen type V alpha 1 chain): Classical Ehlers-Danlos syndrome (ORPHA:287, occasional); Ehlers-Danlos syndrome, classic type, 1 (OMIM:130000)
- COL1A1 (collagen type I alpha 1 chain): Classical Ehlers-Danlos syndrome (ORPHA:287, occasional)
- ZNF469 (zinc finger protein 469): brittle cornea syndrome 1 (OMIM:229200)
- PLOD1 (procollagen-lysine,2-oxoglutarate 5-dioxygenase 1): Ehlers-Danlos syndrome, kyphoscoliotic type 1 (OMIM:225400)
